hsa-miR-4704-3p
Homo sapiens, Harmonizome dataset TargetScan Predicted Conserved microRNA Targets

Link: http://www.targetscan.org/cgi-bin/targetscan/vert_70/targetscan.cgi?mirg=hsa-miR-4704-3p
Set type: microRNA
Association: target gene-microRNA associations predicted using conserved miRNA seed sequences
Measurement: association by computational motif search

Genes (303):
CACNA1G, MAP3K21, SNAP91, KTI12, TMEM70, TNFAIP8, KLHL2, GSK3B, HES1, TMED2, DDX3X, SYNJ2BP, ZFC3H1, GTF2H5, HMGCS1, RPAP2, SLC23A2, OLFM1, ARHGEF7, SLC25A37, DDX3Y, ABHD5, KIAA1671, AKAIN1, XPO7,
ABCG5, TOP1, GRIA2, RECQL4, CTBP2, PLXNB1, CDR2, DNMT3A, SLC24A3, COG3, SV2B, UBFD1, GDF6, FAM168B, MEIS1, SELENOT, CDC42SE1, CCDC32, CD300LB, ARMC8, GNAO1, CCDC178, ARHGAP26, ITGAV, NEXMIF,
TMEM150C, EGLN1, SYN1, DHX8, UBR1, ZBTB46, MEGF10, HOXD9, SLC35A1, EGR1, THBS1, TIMM10, GIGYF1, TADA3, PRPF4, CTBP1, CCNY, FOXG1, ST8SIA3, HNRNPUL1, SPTSSA, TBC1D22B, DMRTA2, LEP, GATA6,
ARHGAP44, ADGRG6, DROSHA, TRPM3, CAMK4, CABP7, TP63, BDKRB2, NHS, RASSF10, STXBP5L, PEG10, BUB3, HMGN2, RASSF8, DPYSL3, DYNC1LI2, NCK1, HMGCR, RALBP1, HDAC8, EID1, H3-3B, BAG4, FAM222B,
POM121C, FGF14, ZNF608, TENM1, F3, CPSF6, DYRK2, EYA3, TRAPPC10, TOR1AIP2, RASGEF1A, POM121, TBC1D24, GPC6, BLCAP, SMCHD1, MAFK, NDRG4, WDHD1, LRRC57, SPPL3, FAT2, SETD5, XPNPEP3, PIGH,
TMEM35A, FBXL20, SRSF1, NCOA4, FZD3, KLF2, INO80D, ANKRD17, SV2A, KAT6A, KITLG, GTF2I, ATP2B2, NBEA, PCGF2, RAD51, RIMKLA, HNRNPH3, TAOK1, STARD13, CYTH1, EXTL2, CPEB2, MYT1, SLC71A2,
LRRC8C, PRMT1, SRGAP1, DMRT1, IGDCC3, DLG3, ZNF304, PPP2R5C, CLIC5, RAPH1, UHMK1, USP48, PLAA, STX1A, LMO4, SCARA3, ARID1A, AK4, GNG2, PLXNA2, NME7, RNF14, AMOTL1, FXR1, SEC63,
RBM45, CASZ1, USP13, DIP2C, CCDC85C, MLEC, KPNA4, CALM3, XKR6, AKNA, VANGL1, COL11A2, LZTS3, TOMM20, ARHGEF12, ADCY5, DMWD, CNTNAP2, ESRRG, MBTD1, METTL4, TRIM3, UBXN7, KLF4, ZXDC,
CS, HIF1AN, IRS1, DYRK1A, STK35, BSN, NFAT5, FFAR2, NALF2, PRICKLE2, MAGED1, PTPN14, FAM117B, ARHGAP17, RAB2A, CYRIA, KCNK6, KALRN, SETD1B, TSHZ2, CYYR1, PIP4K2A, RPS6KA3, ANKRD28, SHANK2,
PDE1B, TBC1D12, AGAP2, CHAD, SHISA6, PDE4D, AK2, TULP4, GPHB5, GNAT1, VTI1A, PGM2L1, RHOG, EXTL3, ARID2, RNF40, FAM53C, GLG1, KCMF1, PRDM16, NECTIN4, RANBP10, FRMD4A, ZMIZ1, PRR14L,
PHC3, FBXW2, VAPA, SOS1, NAA15, IGLON5, TFAP2B, OXNAD1, EDAR, OLA1, MIDN, MSI1, DZIP1, JOSD1, SSPN, PTAFR, CSRNP3, MIER1, MPZ, KCTD10, TMEM178B, MBNL1, RAP2B, TET3, DCANP1,
PAG1, EPHB2, RNF41, ATXN1L, RTL6, SNX1, SLC38A1, MITF, PLAG1, SSH2, CCDC93, C17orf75, CREB5, SLCO3A1, ZNF275, FBXO33, TSC1, SYT1, SNTB2, KMT2D, KDM7A, PAX6, SCAMP1, NDST1, AMMECR1,
ABHD2, LPGAT1, SMC1A
